# UAGCCCG

Organism: Mus musculus
Source: miEAA, miRBase Seed family mature

microRNAs (1):
mmu-miR-7666-5p
